# Andersen Syndrome

Organism: Homo sapiens
Source: Harmonizome dataset DisGeNET Gene-Disease Associations
Set type: disease
Association: gene-disease associations curated from genetic association studies
Measurement: genetic association by data aggregation from genome-wide association and other genetic association studies

Genes (23):
- ANK2 (ankyrin 2)
- APOE (apolipoprotein E)
- CACNA1C (calcium voltage-gated channel subunit alpha1 C)
- CACNA1S (calcium voltage-gated channel subunit alpha1 S)
- CLCN1 (chloride voltage-gated channel 1)
- COL4A3 (collagen type IV alpha 3 chain)
- COL4A4 (collagen type IV alpha 4 chain)
- COL4A5 (collagen type IV alpha 5 chain)
- KCNE1 (potassium voltage-gated channel subfamily E regulatory subunit 1)
- KCNE2 (potassium voltage-gated channel subfamily E regulatory subunit 2)
- KCNH2 (potassium voltage-gated channel subfamily H member 2)
- KCNJ12 (potassium inwardly rectifying channel subfamily J member 12)
- KCNJ2 (potassium inwardly rectifying channel subfamily J member 2)
- KCNJ5 (potassium inwardly rectifying channel subfamily J member 5)
- KCNQ1 (potassium voltage-gated channel subfamily Q member 1)
- MTHFR (methylenetetrahydrofolate reductase)
- MYH9 (myosin heavy chain 9)
- NR4A3 (nuclear receptor subfamily 4 group A member 3)
- PIP (prolactin induced protein)
- PON1 (paraoxonase 1)
- PRKAR1A (protein kinase cAMP-dependent type I regulatory subunit alpha)
- RYR2 (ryanodine receptor 2)
- SCN5A (sodium voltage-gated channel alpha subunit 5)

Link: https://www.disgenet.org/browser/0/1/0/C1563715
